microRNA set: COPI vesicle coat (GO:0030126)
Species: Mus musculus
Database: miEAA, GO Annotations indirect mature

microRNAs (12):
mmu-miR-122-5p, mmu-miR-149-5p, mmu-miR-15a-5p, mmu-miR-190a-5p, mmu-miR-1943-5p, mmu-miR-1953, mmu-miR-223-3p, mmu-miR-26a-5p, mmu-miR-30e-5p, mmu-miR-34b-5p, mmu-miR-541-5p, mmu-miR-7b-5p
